Disease: Cardiac Carcinoma
Species: Homo sapiens
Database: DisGeNET, all sources
UMLS: C1959584
Class: Neoplastic Process

Score below 0.1, mostly text-mined (10):
CCND1 ABO CDKN2A CYP1A2 NQO1 MTR ABCB1 PTEN TBC1D9 H3P10
